Organism: Homo sapiens
Source: Enrichr library TargetScan microRNA 2017
Set type: predicted targets of a microRNA
Resource: http://www.targetscan.org/

Genes (582):
DNAJC6, PLAC4, GNAT1, TP73, TSPAN14, YAF2, ADAMTS5, ANKRD13A, CTTN, IGF2BP2, KAT6B, ST6GAL2, CACNA2D2, CSF1, NR1D2, ZNF678, KIF13B, STK24, CACNG8, ADCY7, GHSR, NCOR1, SLC6A20, MSANTD1, ZFAND3,
MXD4, SAMD12, ZMIZ2, SYK, WDR48, KPNA1, DLX1, TFDP2, KLF12, SS18L1, TET2, MBTD1, FKBP1B, SLC24A2, GRM6, RCAN1, SLC4A11, PIGN, PAX5, KMT2D, WDR7, METTL13, TYW5, EEIG1, HIVEP2,
KCNQ4, CELF1, STMN1, ABCD1, CNRIP1, COXFA4, PPM1H, ADARB1, TNPO1, MPEG1, C3orf18, BAIAP3, SEC14L2, POLR3A, PDZD2, ZNF449, SMARCA4, ZNF841, SIN3A, MCM8, USF1, RUNX1T1, IP6K3, NFAT5, MED20,
CAMTA1, PPP1CB, OSBPL2, SDF2, CCNG2, SEMA6A, SLC1A2, INSYN2A, INF2, ENOX2, RMND5A, MAB21L3, FOXD2, CNP, WLS, CSF2RB, STAG3L1, KLB, KIAA1143, CHRM3, ITGB8, PPP2R3B, LMBR1, INO80D, PLEKHG4B,
SLC16A14, OTUB2, FOXN3, SLC60A1, HMGCS1, SYNGAP1, PLEKHM3, UMPS, TFRC, SMG5, NEURL1B, ARHGAP33, ZNF148, ATP2B3, ZNF626, C14orf119, THSD7A, IQSEC1, PRPF38B, SMAD4, KY, NHS, TCEANC2, OLIG3, ACVR1B,
SLC6A1, RNF212, BICRAL, C19orf25, TMEM132D, LHFPL3, CSNK1E, CEND1, BDKRB2, LMAN1L, SHB, FAM124A, MEF2D, CTIF, KIF1A, MVB12B, C11orf87, PECAM1, NUP210, KAT6A, TPMT, BTN2A1, GDE1, PDAP1, SDHD,
PALM2AKAP2, MAF, NCAM1, CLUH, MID2, CELF2, LINC02693, POMT2, BNC2, SLC35G1, FGFRL1, MNT, C1orf116, PMM2, KCTD16, KCTD11, ZNF805, NAA30, TMEM52B, TRMT61A, POU2AF1, VAMP7, GJD3, ANTXR1, DIMT1,
PRMT2, FLNC, TMEM108, PRRG2, PGAM5, EVL, ARL3, CUL3, VMP1, RAPH1, CLEC16A, KCMF1, LEPROTL1, CLEC2L, SLC71A2, HOXA9, ESCO2, GNG7, ERP27, RPL22, PDK2, BAZ2B, RAB27B, FAM13A, SLC5A3,
CAMK2B, DOT1L, RPE65, SNTB2, MRPL36, SLC6A12, RUNX3, CHRNB1, ANO4, SLC25A26, NSG2, MEF2C, ANO2, PTPRO, INPP5A, DENND6A, UBE2QL1, TNPO2, TMEM35A, USH2A, SOX15, SSX4B, NUP50, DHX58, TLX1,
WSCD1, DSG1, MYH11, ANKS3, GPR17, FBXL19, TBC1D30, SLC9A8, GEMIN8, TM4SF18, RSU1, AGO4, SSX4, ABCA13, AIFM3, PCYT1B, ASCL1, BMP6, SRP19, PPM1F, TOR1A, HOXA1, FANCF, MID1IP1, TTC24,
TPD52L2, SLC29A2, APOBEC3F, LPP, PXDC1, PDCD1LG2, C1orf21, FUNDC2, ACTR1A, HAPSTR1, SEC24B, CPLX2, RNF170, FGD4, HDAC4, CACNG2, INHBB, HPSE2, TREML2, CR1, CNTNAP5, TKFC, FOXP3, MEF2A, E2F3,
KLHDC4, KCNA3, PRKCA, AQP4, BTK, NELL2, PSAP, FCHSD2, RHOQ, HOXC6, SAMD4A, ADAMTS6, PRR11, INPP5D, SHE, ARRB1, CD22, CCNL2, TTC9, DICER1, B4GALT5, RAB31, FBXO31, ZFPM1, VPS37D,
CPEB2, QKI, DENND5B, TP53TG3B, INSIG1, TOM1L2, SYNPO2, UPF1, KCNK5, FAM218A, RGMA, RRP1B, ARRDC4, C2CD2, MOCS1, TPPP, SEMA5B, GPD1L, ZDHHC20, ACVR1C, RAB9B, ICMT, ZNF516, TSPAN31, NOL12,
CYGB, ZNF512B, KAAG1, TMEM105, ZIC4, ISCU, PITHD1, ATXN1, RIT1, SLC6A6, MXRA7, LMX1B, WDR37, IPO5, RTL6, LRRC58, CHN1, ZHX2, RCN3, STXBP5L, PAX6, CREB3L3, TIGIT, DCAF5, SLC8A3,
CCKBR, GOLPH3, NKAIN2, SUPT7L, SUZ12, LYN, PPP1R3B, SLC4A4, GRK1, FKBP9, HIF3A, SIN3B, NFIX, KCNK3, TECPR2, SLC7A11, TMEM102, LAIR1, B3GALT5, ZNF555, NEUROD2, SH3BGRL, ONECUT2, APBA2, TIPE1,
ELOVL6, HEMK2, PPP1R2, KIAA0930, STAT6, CIAPIN1, PIK3R5, MITF, OVOL1, WDFY1, SPRED2, NDRG4, SSX2, IGLON5, LRRC8A, SLITRK1, DSC2, SIPA1L3, GGNBP2, CORO6, CHST1, UCP3, MX1, AFF2, AMMECR1,
ATG7, MRPS10, NTN1, GIMAP1, SLC2A4RG, ZBTB34, CACNA1C, FBXL16, EPB41L1, POLR3F, ZNF407, POU2F2, COX10, IL16, RFX7, RCAN2, CLDN1, LTA, NSD3, KIAA1755, ADCY5, CORO1C, ZNF462, SCRT1, SUSD4,
SCARA3, USP6NL, DELE1, GET4, MRM2, PPM1K, SEC14L1, SSX1, TOX2, KLHL24, MYORG, SCARA5, ALPK1, CAPN9, GCNT1, TNIP1, KIAA1549, MARVELD3, LDLRAD1, GNA15, TNRC6B, CLIP2, BTN2A2, TMEM40, MAPK1,
PANX3, CCDC9B, RBFOX2, CNKSR2, MIR1915HG, GIT2, AGPAT2, PREPL, DRD5, MDGA1, SF3B3, DEAF1, ZNF155, ZFHX2, EFNA3, TRIOBP, GRIN2A, IGF2, VAMP4, RAB26, MTMR9, ZXDB, DTX1, SYNGR2, MLC1,
FAM222A, MYT1L, ANAPC7, MAML3, RAB3B, TNS1, PEX10, TP53TG3, PRLR, ARHGAP35, RGS5, GFRA1, PPP1R9A, MGRN1, MYOCD, NPTX1, TTC13, SLC35B4, COG6, NT5DC1, OBSCN, SHISAL2B, AKAP7, PHF19, F7,
RAP2B, SERTM1, RAB7A, OXTR, APOBEC3D, EPB41L5, ARHGEF17, GPAT4, ABCC1, PTBP1, NAT14, SMIM12, ZNF526, SSX2B, ANKRD24, NMNAT2, NGFR, ADGRA1, SORBS1, CD59, CACNA1A, BDNF, UNC5A, SEPTIN8, NACC2,
ELFN2, AMER3, TSTD2, PDE3A, LINC03042, TMEM204, LRFN1, ZNF827, MACROH2A1, SLCO4C1, RBFA, EPHA2, TNPO3, NFIC, WDFY2, NSD2, EHD2, IL17D, MLLT1, KIF5A, ADAT3, CORO2B, KCNK10, ATXN10, SV2B,
ZNF618, BTBD9, TSPAN17, NR3C2, KLHL31, SLCO3A1, SLC38A1, DYRK2, ZNF445, LIN52, PDE10A, LURAP1L, WIPF3, KMT2A, ALDH5A1, TRIB1, PDZD4, ARMC1, TSPAN10, PTPN21, TRARG1, PROK1, CENPN, SLC35D4, VPS13C,
THBS2, ACKR2, ATP11A, CCDC68, ADCY1, ISLR2, TLX3

Gene set: hsa-miR-210
